Organism: Homo sapiens
Source: Human Phenotype Ontology gene annotations

Genes with this phenotype in their diseases (1):
- GDF6 (growth differentiation factor 6): Leber congenital amaurosis 17 (OMIM:615360, 1/1)

Phenotype: Ultra-low vision with retained motion projection
Ultra-low vision but with retained ability to identify a moving object (typically hand motion at distance of 30 cm).
Identifier: HP:0032284
Parent terms: is a Ultra-low vision
